KEGG_CYTOKINE_CYTOKINE_RECEPTOR_INTERACTION
Homo sapiens, MSigDB 2026.2.Hs, KEGG legacy pathways

Cytokine-cytokine receptor interaction. Cytokines are soluble extracellular proteins or glycoproteins that are crucial intercellular regulators and mobilizers of cells engaged in innate as well as adaptive inflammatory host defenses, cell growth, differentiation, cell death, angiogenesis, and development and repair processes aimed at the restoration of homeostasis. Cytokines are released by various cells in the body, usually in response to an activating stimulus, and they induce responses through binding to specific receptors on the cell surface of target cells. Cytokines can be grouped by structure into different families and their receptors can likewise be grouped.

Exact source: hsa04060

Members (264):
IL20RA, IL10, IL7R, XCL2, EGF, CXCL10, TNFRSF10B, IFNA16, IL6, IL22RA2, IL12A, CCL1, TNFSF15, PF4, CSF1, IL24, CXCL13, TNFRSF17, CLCF1, IL25, TNFRSF9, IL3RA, IFNGR1, INHBC, IL21R,
TNFRSF12A, BMPR1A, CXCR4, BMP2, LIF, CCL22, TNFSF18, IL11RA, IL9, CXCL2, IL2RG, CNTFR, KIT, EPOR, TNFRSF4, PRLR, IFNA1, TNFSF14, PLEKHO2, BMPR2, CSF3R, CTF1, FLT3LG, TNFRSF10C, CCL4,
IL7, ACVR1, VEGFC, CCL23, TGFBR1, IFNA2, EDAR, TNF, EDA, FLT4, PRL, CCL20, CX3CR1, TSLP, CCL27, IL17B, CCL13, CCL25, CXCR2, IL12RB2, IL5RA, PF4V1, CCL5, LIFR, GH1,
CCL17, CCL7, IL1RAP, INHBA, CD40, EPO, GH2, TNFSF8, TNFRSF14, IL18R1, NGFR, IL23A, BMP7, VEGFD, CCL16, IL1R1, CCR9, IFNA4, CXCR1, IFNLR1, IFNA5, FLT3, IFNA6, ACVRL1, CCR2,
CCR1, IL5, TGFB3, CXCL6, CXCL9, KDR, XCL1, LEP, IL19, IL4, IL13, MET, IL20RB, CCR5, PDGFC, TNFSF9, CXCL16, IFNL1, KITLG, LTA, IFNW1, BMPR1B, IL22, GDF5, TNFRSF13C,
IL13RA1, CSF3, CCL28, IFNA8, IFNA14, IL12RB1, IFNA17, CCL14, IL12B, IFNL2, IFNL3, XCR1, IL26, FLT1, CCR7, CCL24, IL11, CCL18, CD27, TNFRSF10D, IFNA10, EDA2R, IL17RA, CXCR6, TGFBR2,
IFNG, TNFRSF11B, CCL19, TNFSF12, IFNAR2, GHR, LTB, INHBE, TNFSF10, CCL11, IL10RA, VEGFB, CCR8, IL15, OSM, CXCR3, IL18, TNFRSF6B, TNFSF13B, CSF2RA, CXCL14, CXCL11, TNFRSF1B, TGFB1, IFNA13,
CXCL3, IL6R, TNFSF11, VEGFA, IL2RB, EGFR, MPL, IL1B, TNFRSF8, IFNAR1, CCR6, TNFSF4, ACVR2A, TNFRSF19, IL23R, INHBB, CXCR5, IL9R, IL3, CXCL1, IL20, PDGFB, HGF, TNFSF13, TNFRSF1A,
CRLF2, CXCL12, IL15RA, PPBP, TPO, OSMR, FAS, PPBPP1, LTBR, TGFB2, CSF1R, PDGFRA, CD70, IL2RA, IL17RB, CCL26, IL2, IL1A, CCL21, IL22RA1, CD40LG, CXCL5, TNFRSF18, CCL8, IFNE,
TNFRSF21, CCL15, ACVR1B, TNFRSF13B, AMHR2, IL18RAP, CCL2, CSF2RB, CCR4, TNFRSF10A, CX3CL1, AMH, IL17A, IFNK, IL21, CSF2, IFNA21, CCL4L2, FASLG, CNTF, IFNGR2, IL6ST, IFNA7, LEPR, IL10RB,
RELT, IFNB1, CXCL8, CCL3L3, PDGFRB, CCR10, TNFRSF25, ACVR2B, IL4R, CCL3, PDGFA, TNFRSF11A, CCR3, IL1R2
